Gene set: abnormal trabecular bone thickness
Species: Mus musculus (genes given as human orthologs)
Database: Harmonizome dataset MPO Gene-Phenotype Associations
Description: anomaly in the width of bone that has a lattice-like or spongy structure (Mammalian Phenotype Ontology, MP_0009345)
Link: http://www.informatics.jax.org/searches/Phat.cgi?id=MP:0009345
Set type: phenotype
Association: gene-phenotype associations from phenotyping studies of knockout mice
Measurement: association by various assays depending on phenotype

Genes (62):
- ABHD5 (abhydrolase domain containing 5, lysophosphatidic acid acyltransferase)
- AGER (advanced glycosylation end-product specific receptor)
- AGTR2 (angiotensin II receptor type 2)
- AKR1A1 (aldo-keto reductase family 1 member A1)
- AMPD3 (adenosine monophosphate deaminase 3)
- BGLAP (bone gamma-carboxyglutamate protein)
- CASP3 (caspase 3)
- CAV1 (caveolin 1)
- CCN2 (cellular communication network factor 2)
- CCR2 (C-C motif chemokine receptor 2)
- CD47 (CD47 molecule)
- CEBPB (CCAAT enhancer binding protein beta)
- CHAD (chondroadherin)
- CHSY1 (chondroitin sulfate synthase 1)
- CISD2 (CDGSH iron sulfur domain 2)
- CIT (citron rho-interacting serine/threonine kinase)
- CLCN7 (Cl-/H+ antiporter 7)
- CLDN18 (claudin 18)
- CLEC2D (C-type lectin domain family 2 member D)
- CNOT3 (CCR4-NOT transcription complex subunit 3)
- CREB3L1 (cAMP responsive element binding protein 3 like 1)
- CSF1 (colony stimulating factor 1)
- CTHRC1 (collagen triple helix repeat containing 1)
- EBF1 (EBF transcription factor 1)
- FAM107B (family with sequence similarity 107 member B)
- FAM20C (FAM20C golgi associated secretory pathway kinase)
- HIVEP3 (HIVEP zinc finger 3)
- HTRA1 (HtrA serine peptidase 1)
- ID1 (inhibitor of DNA binding 1)
- IGHM (immunoglobulin heavy constant mu)
- IL10 (interleukin 10)
- IL20RA (interleukin 20 receptor subunit alpha)
- IL6ST (interleukin 6 cytokine family signal transducer)
- INPP4B (inositol polyphosphate-4-phosphatase type II B)
- INPP5D (inositol polyphosphate-5-phosphatase D)
- IRS1 (insulin receptor substrate 1)
- ITGB3 (integrin subunit beta 3)
- LRRK1 (leucine rich repeat kinase 1)
- MGP (matrix Gla protein)
- NACA (nascent polypeptide associated complex subunit alpha)
- NFIX (nuclear factor I X)
- NLRP3 (NLR family pyrin domain containing 3)
- NOS1 (nitric oxide synthase 1)
- NOS3 (nitric oxide synthase 3)
- NPY2R (neuropeptide Y receptor Y2)
- PDK4 (pyruvate dehydrogenase kinase 4)
- PGR (progesterone receptor)
- PLCG2 (phospholipase C gamma 2)
- PRKACA (protein kinase cAMP-activated catalytic subunit alpha)
- RASSF2 (Ras association domain family member 2)
- SBNO2 (strawberry notch homolog 2)
- SNAPC4 (small nuclear RNA activating complex polypeptide 4)
- SOST (sclerostin)
- SPP1 (secreted phosphoprotein 1)
- SUCO (SUN domain containing ossification factor)
- THRA (thyroid hormone receptor alpha)
- THRB (thyroid hormone receptor beta)
- TMEM64 (transmembrane protein 64)
- TNFRSF11A (TNF receptor superfamily member 11a)
- TRPV5 (transient receptor potential cation channel subfamily V member 5)
- WWOX (WW domain containing oxidoreductase)
- XYLT1 (xylosyltransferase 1)
